# Generalized osteopenia

Organism: Homo sapiens
Source: Enrichr library DisGeNET
Set type: genes associated with a disease
Resource: https://www.disgenet.org

Genes (144):
ADAMTS2 ADAMTSL2 ADCY10 AIP ANO5 ANOS1 ANTXR2 ATP6V0A2 ATP7A AVP B3GALT6 B3GAT3 B4GALT7 BMP15 BRAF CAVIN1 CCND1 CD44 CDC73 CDH23 CHD7 CHST3 COG1 COL1A1 COL1A2
COL7A1 COX4I2 CRTAP CTC1 CYP19A1 DCHS1 DDOST DNAJC21 DUSP6 EFL1 EIF2AK3 ELN ESR1 FAT4 FBN2 FGF17 FGF8 FGFR1 FGFR2 FKBP10 FKBP14 FSHR GATA1 GBA1 GCM2
GLI2 GNAS GNPAT GNPTAB GNRH1 GNRHR GORAB HESX1 HPGD HRAS HS6ST1 HSD17B4 IARS2 IFITM5 IGF1 IRX5 KCNJ1 KISS1 KISS1R KRAS LHX4 LIFR LMNA LRP5 MAFB
MEN1 MGAT2 MLXIPL MMP1 MMP2 NAGA NHERF1 NOTCH2 NPR2 NR5A1 NRAS NSD1 NSMF NUP107 OTX2 P3H1 P4HB PDE11A PDGFRB PIGT PIGY PLEKHM1 PLOD2 PLOD3 PLS3
PMM2 POU1F1 PRKACA PRKAR1A PROK2 PROKR2 PROP1 PSAP PSMB8 PSMC3IP PTH1R PYCR1 RNF125 RNU4ATAC RPL11 RSPRY1 SBDS SCARB2 SEC24D SERPINH1 SH3PXD2B SKI SLC12A1 SLC17A5 SLC34A1
SLC39A13 SMARCAL1 SPIDR SPRY4 SRP54 STAT1 STAT3 STN1 TAC3 TACR3 TAPT1 TGFB1 TMEM38B TRPS1 UNC80 UROS WDR11 XYLT2 ZMPSTE24
